Organism: Homo sapiens
Source: Gene Ontology annotations
Aspect: biological process
Evidence codes: IEA electronic annotation; ISS sequence or structural similarity

Genes annotated directly (1):
- SHH (sonic hedgehog signaling molecule): involved in, ISS; IEA

GO term: negative regulation of ureter smooth muscle cell differentiation
Any process that stops, prevents, or reduces the frequency, rate or extent of ureter smooth muscle cell differentiation.
Identifier: GO:2000062
Parent terms: is a negative regulation of smooth muscle cell differentiation; is a negative regulation of multicellular organismal process; is a regulation of ureter smooth muscle cell differentiation
Regulates: negatively regulates ureter smooth muscle cell differentiation
